GO0055062 phosphate ion homeostasis
Mus musculus, miEAA, miRWalk GO mature

microRNAs (2):
- mmu-miR-184-3p
- mmu-miR-340-5p
